GO term: negative regulation of cytokinesis
Species: Rattus norvegicus
Database: Gene Ontology annotations
Description: Any process that stops, prevents, or reduces the frequency, rate or extent of the division of the cytoplasm of a cell, and its separation into two daughter cells.
Identifier: GO:0032466
Synonyms: down regulation of cytokinesis; down-regulation of cytokinesis; downregulation of cytokinesis
Parent terms: is a negative regulation of cell cycle process; is a regulation of cytokinesis; is a negative regulation of cell division
Regulates: negatively regulates cytokinesis
Aspect: biological process
Evidence codes: IEA electronic annotation; ISO sequence orthology; ISS sequence or structural similarity

Genes annotated directly (7):
- Vps4a (vacuolar protein sorting 4 homolog A): involved in, ISS; ISO
- Tex14 (testis expressed 14, intercellular bridge forming factor): acts upstream of or within, ISO
- E2f8 (E2F transcription factor 8): involved in, ISS; IEA; ISO
- E2f7 (E2F transcription factor 7): involved in, ISS; IEA; ISO
- Aurkb (aurora kinase B): involved in, ISS
- Chmp4c (charged multivesicular body protein 4C): involved in, ISS; ISO
- Zfyve19 (zinc finger FYVE-type containing 19): involved in, IEA; ISO
